Organism: Gallus gallus
Source: Gene Ontology annotations
Aspect: molecular function
Evidence codes: IBA biological aspect of ancestor; IEA electronic annotation

Genes annotated directly (2):
- DESI2 (desumoylating isopeptidase 2): enables, IBA
- SYNJ2BP (synaptojanin 2 binding protein): enables, IBA

Genes annotated directly: enables, IEA (9):
- EIF3F (eukaryotic translation initiation factor 3 subunit F)
- JOSD1 (Josephin domain containing 1)
- UCHL3 (ubiquitin C-terminal hydrolase L3)
- USP14 (ubiquitin specific peptidase 14)
- USP25 (ubiquitin specific peptidase 25)
- USP44 (ubiquitin specific peptidase 44)
- USP47 (ubiquitin specific peptidase 47)
- USP5 (ubiquitin specific peptidase 5)
- ZRANB1 (zinc finger RANBP2-type containing 1)

Further genes annotated to more specific terms (72):
A0A8V1AEV7, A0A8V1ALD4, ATXN3, BAP1, BRCC3, COPS5, CYLD, EIF3H, LOC420294, MINDY1, MINDY2, MINDY3, MINDY4, MINDY4B, MPND, MYSM1, OTU, OTUB1, OTUD1, OTUD3, OTUD4, OTUD6A, OTUD7A, OTUD7B, PSMD14,
STAMBP, STAMBPL1, TANK, TNFAIP3, UCHL1, UCHL5, USP1, USP10, USP12, USP12-like, USP13, USP15, USP16, USP19, USP2, USP20, USP22, USP24, USP28, USP3, USP30, USP31, USP33, USP34, USP35,
USP37, USP38, USP39, USP4, USP40, USP41, USP42, USP43, USP45, USP46, USP48, USP49, USP53, USP54, USP6, USP7, USP8, USP9, VCPIP1, YOD1, ZC3H12A, ZUFSP

GO term: deubiquitinase activity
An isopeptidase activity that cleaves ubiquitin from a target protein to which it is conjugated.
Identifier: GO:0101005
Synonyms: ubiquitinyl hydrolase activity
Parent terms: is a ubiquitin-like protein peptidase activity
Child terms with annotated genes: cysteine-type deubiquitinase activity (74); K63-linked deubiquitinase activity (10); metal-dependent deubiquitinase activity (9); histone deubiquitinase activity (8); K48-linked deubiquitinase activity (10)
